Organism: Homo sapiens
Source: Enrichr library GO Biological Process 2026
Set type: genes annotated to a Gene Ontology biological process
Resource: http://www.geneontology.org/

Genes (105):
- SRP54 (signal recognition particle 54)
- ANKRD13C (ankyrin repeat domain 13C)
- ZDHHC22 (zDHHC palmitoyltransferase 22)
- AP4B1 (adaptor related protein complex 4 subunit beta 1)
- ARL6 (ARF like GTPase 6)
- AP4S1 (adaptor related protein complex 4 subunit sigma 1)
- LAMP2 (lysosome associated membrane protein 2)
- MAN1A1 (mannosidase alpha class 1A member 1)
- AKAP6 (A-kinase anchoring protein 6)
- PRKCI (protein kinase C iota)
- CDC37 (cell division cycle 37, HSP90 cochaperone)
- AP4E1 (adaptor related protein complex 4 subunit epsilon 1)
- NLGN1 (neuroligin 1)
- MICALL1 (MICAL like 1)
- MON2 (MON2 regulator of endosome-to-Golgi trafficking)
- ZDHHC20 (zDHHC palmitoyltransferase 20)
- SRP14 (signal recognition particle 14)
- VPS37D (VPS37D subunit of ESCRT-I)
- SPCS1 (signal peptidase complex subunit 1)
- TRAK1 (trafficking kinesin protein 1)
- PEX6 (peroxisomal biogenesis factor 6)
- CHM (CHM Rab escort protein)
- EDEM1 (ER degradation enhancing alpha-mannosidase like protein 1)
- MYO1C (myosin IC)
- GIPC1 (GIPC PDZ domain containing family member 1)
- ZDHHC11B (zDHHC palmitoyltransferase 11B (putative))
- ZDHHC7 (zDHHC palmitoyltransferase 7)
- RPL11 (ribosomal protein L11)
- RABGEF1 (RAB guanine nucleotide exchange factor 1)
- ZFAND6 (zinc finger AN1-type containing 6)
- ZDHHC1 (zDHHC palmitoyltransferase 1)
- RTP5 (receptor transporter protein 5 (putative))
- ZDHHC6 (zDHHC palmitoyltransferase 6)
- ZDHHC24 (zDHHC palmitoyltransferase 24)
- NACA (nascent polypeptide associated complex subunit alpha)
- ZDHHC21 (zDHHC palmitoyltransferase 21)
- PIK3R4 (phosphoinositide-3-kinase regulatory subunit 4)
- PARD3 (par-3 family cell polarity regulator)
- PEX1 (peroxisomal biogenesis factor 1)
- ZFAND2A (zinc finger AN1-type containing 2A)
- ZDHHC4 (zDHHC palmitoyltransferase 4)
- ZDHHC2 (zDHHC palmitoyltransferase 2)
- NACAD (NAC alpha domain containing)
- PEX16 (peroxisomal biogenesis factor 16)
- LONP2 (lon peptidase 2, peroxisomal)
- CACNG3 (calcium voltage-gated channel auxiliary subunit gamma 3)
- ZFAND2B (zinc finger AN1-type containing 2B)
- TRAK2 (trafficking kinesin protein 2)
- HAP1 (huntingtin associated protein 1)
- HOMER3 (homer scaffold protein 3)
- ZDHHC3 (zDHHC palmitoyltransferase 3)
- AQP11 (aquaporin 11)
- PEX19 (peroxisomal biogenesis factor 19)
- RTP1 (receptor transporter protein 1)
- HACL1 (2-hydroxyacyl-CoA lyase 1)
- PML (PML nuclear body scaffold)
- AP1S3 (adaptor related protein complex 1 subunit sigma 3)
- TAOK2 (TAO kinase 2)
- PEX12 (peroxisomal biogenesis factor 12)
- VPS37C (VPS37C subunit of ESCRT-I)
- GABARAP (GABA type A receptor-associated protein)
- SRPRB (SRP receptor subunit beta)
- ZDHHC15 (zDHHC palmitoyltransferase 15)
- SRPRA (SRP receptor subunit alpha)
- CHML (CHM like Rab escort protein)
- ZDHHC23 (zDHHC palmitoyltransferase 23)
- RASSF9 (Ras association domain family member 9)
- SDCBP (syndecan binding protein)
- GOLGA7B (golgin A7 family member B)
- SEC61G (SEC61 translocon subunit gamma)
- ZDHHC14 (zDHHC palmitoyltransferase 14)
- SPCS3 (signal peptidase complex subunit 3)
- KIF13B (kinesin family member 13B)
- AP3D1 (adaptor related protein complex 3 subunit delta 1)
- ZDHHC18 (zDHHC palmitoyltransferase 18)
- LTBP2 (latent transforming growth factor beta binding protein 2)
- RTP3 (receptor transporter protein 3)
- GOLPH3L (golgi phosphoprotein 3 like)
- RTP2 (receptor transporter protein 2)
- ICMT (isoprenylcysteine carboxyl methyltransferase)
- KATNB1 (katanin regulatory subunit B1)
- ZDHHC11 (zDHHC palmitoyltransferase 11)
- ZDHHC19 (zDHHC palmitoyltransferase 19)
- ZDHHC9 (zDHHC palmitoyltransferase 9)
- ATG3 (autophagy related 3)
- VPS37B (VPS37B subunit of ESCRT-I)
- VPS37A (VPS37A subunit of ESCRT-I)
- RTP4 (receptor transporter protein 4)
- GOLPH3 (golgi phosphoprotein 3)
- ZDHHC12 (zDHHC palmitoyltransferase 12)
- GOLGA7 (golgin A7)
- RAB3IP (RAB3A interacting protein)
- NCF1 (neutrophil cytosolic factor 1)
- HPS4 (HPS4 biogenesis of lysosomal organelles complex 3 subunit 2)
- POFUT3 (protein O-fucosyltransferase 3)
- NACA2 (nascent polypeptide associated complex subunit alpha 2)
- AP1M2 (adaptor related protein complex 1 subunit mu 2)
- AP4M1 (adaptor related protein complex 4 subunit mu 1)
- SPCS2 (signal peptidase complex subunit 2)
- PIKFYVE (phosphoinositide kinase, FYVE-type zinc finger containing)
- SORL1 (sortilin related receptor 1)
- YIF1B (Yip1 interacting factor homolog B, membrane trafficking protein)
- PEX5 (peroxisomal biogenesis factor 5)
- SEC61A1 (SEC61 translocon subunit alpha 1)
- SEC63 (SEC63 protein translocation regulator)

Gene set: Protein Targeting (GO:0006605)
